Organism: Homo sapiens
Source: GenCC gene-disease validity submissions

Genes (1):
- AFG3L2 (AFG3 like matrix AAA peptidase subunit 2): strong (autosomal dominant, Genomics England PanelApp); definitive (autosomal dominant, Illumina) PMID:16251216 PMID:19625515; strong (autosomal dominant, Labcorp Genetics (formerly Invitae)) PMID:20725928 PMID:23777634; supportive (autosomal dominant, Orphanet); 1 more

Disease: spinocerebellar ataxia type 28
Identifier: MONDO:0012450
